GO term: regulation of monocyte differentiation
Species: Homo sapiens
Database: Gene Ontology annotations
Description: Any process that modulates the frequency, rate or extent of monocyte differentiation.
Identifier: GO:0045655
Parent terms: is a regulation of myeloid leukocyte differentiation
Regulates: regulates monocyte differentiation
Child terms with annotated genes: negative regulation of monocyte differentiation (5); positive regulation of monocyte differentiation (10)
Aspect: biological process
Evidence codes: IDA direct assay; TAS traceable author statement

Genes annotated directly (2):
- FOXP1 (forkhead box P1): involved in, IDA PMID:15286807
- IRF7 (interferon regulatory factor 7): involved in, TAS PMID:21490621

Further genes annotated to more specific terms (15):
ACIN1 APCS CD4 CD74 CDK6 CSF1 CTNNBIP1 DCSTAMP FES HLA-DRB1 HOXA7 IL34 MIR125B1 MYC ZFP36L1
